Disease: microcephaly, seizures, and developmental delay
Species: Xenopus laevis
Database: Alliance of Genome Resources disease annotations
Description: A developmental and epileptic encephalopathy characterized by microcephaly, infantile onset of seizures and developmental delay that has material basis in homozygous or compound heterozygous mutation in the PNKP gene on chromosome 19q13.
Identifier: DOID:0080457
Synonyms: DEE10; developmental and epileptic encephalopathy 10; early infantile epileptic encephalopathy 10; EIEE10; MCSZ
Parent terms: is a early infantile epileptic encephalopathy; is a autosomal recessive disease; is a developmental and epileptic encephalopathy; is a microcephaly; is a visual epilepsy; is a Developmental Disabilities
Evidence codes: IEA electronic annotation

Associated genes (1):
- pnkp.S (polynucleotide kinase 3'-phosphatase S homeolog): implicated via orthology, IEA based on PNKP (Hsa)
